phosphatidylinositol-3,4,5-trisphosphate 5-phosphatase activity
Sus scrofa, Gene Ontology annotations

1,2-diacyl-sn-glycero-3-phospho-(1D-myo-inositol-3,4,5-trisphosphate) + H2O = 1,2-diacyl-sn-glycero-3-phospho-(1D-myo-inositol-3,4-bisphosphate) + phosphate.

Identifier: GO:0034485
Parent terms: is a phosphatidylinositol trisphosphate phosphatase activity; is a phosphatidylinositol phosphate 5-phosphatase activity
Aspect: molecular function
Evidence codes: EXP inferred from experiment; IBA biological aspect of ancestor; IEA electronic annotation

Genes annotated directly (2):
- INPP5J (inositol polyphosphate-5-phosphatase J): enables, IBA; IEA
- INPPL1 (inositol polyphosphate phosphatase like 1): enables, EXP PMID:12847108; IEA

Genes annotated directly: enables, IEA (7):
- INPP5D (inositol polyphosphate-5-phosphatase D)
- INPP5E (inositol polyphosphate-5-phosphatase E)
- INPP5K (inositol polyphosphate-5-phosphatase K)
- OCRL (OCRL inositol polyphosphate-5-phosphatase)
- PTPRQ (protein tyrosine phosphatase receptor type Q)
- SYNJ1 (synaptojanin 1)
- SYNJ2 (synaptojanin 2)
